Gene list: AMP biosynthetic process
Species: Homo sapiens
Database: Harmonizome dataset GO Biological Process Annotations 2023
Description: The chemical reactions and pathways resulting in the formation of AMP, adenosine monophosphate. (Gene Ontology, GO_0006167)
Link: http://amigo.geneontology.org/amigo/term/GO_0006167
Set type: biological process
Association: gene-biological process associations from curated gene annotations
Measurement: association by literature curation

Genes (9):
- ADSL (adenylosuccinate lyase)
- ADSS1 (adenylosuccinate synthase 1)
- ADSS2 (adenylosuccinate synthase 2)
- APRT (adenine phosphoribosyltransferase)
- ATIC (5-aminoimidazole-4-carboxamide ribonucleotide formyltransferase/IMP cyclohydrolase)
- GART (phosphoribosylglycinamide formyltransferase, phosphoribosylglycinamide synthetase, phosphoribosylaminoimidazole synthetase)
- NUDT2 (nudix hydrolase 2)
- PAICS (phosphoribosylaminoimidazole carboxylase and phosphoribosylaminoimidazolesuccinocarboxamide synthase)
- PFAS (phosphoribosylformylglycinamidine synthase)
